Cdx2 (caudal type homeobox 2)
Mus musculus, TransmiR v3, literature

Activated microRNAs (1):
- mmu-mir-196b: PMID 26141604
